Curated gene-disease associations, DisGeNET
Organism: Homo sapiens

Loose Anagen Hair Syndrome: KRT75
Low Back Pain: PLAT, SPARC
Low Back Pain, Mechanical: PLAT, SPARC
Low Back Pain, Posterior Compartment: PLAT, SPARC
Low Back Pain, Postural: PLAT, SPARC
Low Cardiac Output: NFE2L2
Low Cardiac Output Syndrome: NFE2L2
Low Molecular Weight Proteinuria with Hypercalciuria and Nephrocalcinosis: CLCN5
Low Tension Glaucoma: SLC1A1
Low anorectal malformation: MYH14
Low phospholipid-associated cholelithiasis: ABCB4
Lower Extremity Deformities, Congenital: HOXD10, PCSK5
Lower Extremity Paresis: BCHE, PLAT
Lower limb spasticity: DARS1
Lowry Wood syndrome: RNU4ATAC
Lubs X-linked mental retardation syndrome: MECP2, IRAK1
Lucey-Driscoll syndrome (disorder): UGT1A1
Lujan Fryns syndrome: MED12, ZDHHC9, UPF3B
Lumbosacral agenesis: PCSK5, VANGL1
Lung Diseases, Obstructive: CCNO, NR3C1, FOXF1
Lupus Erythematosus: CR2, C2
Lupus Meningoencephalitis: FCGR3A, FCGR3B, ITGAM
Lupus Vasculitis, Central Nervous System: FCGR3A, FCGR3B, ITGAM
Lupus Vulgaris: CR2, C2
Luteinizing Hormone Resistance, Female: LHCGR
Lymphadenopathy: CTLA4
Lymphangioma, Cystic: NMNAT2
Lymphatic Abnormalities: HOXA3
Lymphedema: GATA2, FLT4
Lymphedema distichiasis syndrome: FOXC2
Lymphedema, microcephaly and chorioretinopathy syndrome: KIF11
Lymphedema-Distichiasis Syndrome with Renal Disease and Diabetes Mellitus: FOXC2
Lymphohistiocytosis, Hemophagocytic: XIAP, HAVCR2, RC3H1
Lymphoma, AIDS-Related: CSF2, CSF3
Lymphoma, Extranodal NK-T-Cell: CFLAR, JAK3, STAT5B
Lymphomatoid Papulosis: NPM1, TYK2
Lymphoproliferative Syndrome, Ebv-Associated, Autosomal, 1: ITK
Lymphoproliferative Syndrome, X-Linked, 2: XIAP
Lynch syndrome I (site-specific colonic cancer): EPCAM, MSH2, PMS1
Lysine Alpha-Ketoglutarate Reductase Deficiency Disease: AASS
